# T Cell Zone Reticular Cell, lymph node

Organism: Homo sapiens
Source: Human Reference Atlas ASCT+B tables
Organ: lymph node
References: Link A, Hardie DL, Favre S, Britschgi MR, Adams DH, Sixt M, Cyster JG, Buckley CD, Luther SA. Association of T-zone reticular networks and conduits with ectopic lymphoid tissues in mice and humans. Am J Pathol. 2011 Apr;1784:1662-75. https://doi.org/10.1016/j.ajpath.2010.12.039. PMID: 21435450; PMCID: PMC3070229.; https://doi.org/10.1016/j.ajpath.2010.12.039; Fletcher AL, Malhotra D, Acton SE, Lukacs-Kornek V, Bellemare-Pelletier A, Curry M, Armant M, Turley SJ. Reproducible isolation of lymph node stromal cells reveals site-dependent differences in fibroblastic reticular cells. Front Immunol. 2011 Sep 12;2:35. https://doi.org/10.3389/fimmu.2011.00035. PMID: 22566825; PMCID: PMC3342056.; https://doi.org/10.3389/fimmu.2011.00035; Valencia J, Jim√©nez E, Mart√≠nez VG, Del Amo BG, Hidalgo L, Entrena A, Fern√°ndez-Sevilla LM, Del R√≠o F, Varas A, Vicente √Å, Saced√≥n R. Characterization of human fibroblastic reticular cells as potential immunotherapeutic tools. Cytotherapy. 2017 May;195:640-653. https://doi.org/10.1016/j.jcyt.2017.01.010. Epub 2017 Mar 2. PMID: 28262465.

Gene markers (3):
CCL19, IL7, CCL21

Protein markers (7):
CCL19+, CCL21+, CD31-, Desmin+, Podoplanin+, Smooth Muscle Actin+, Vimentin+

Located in: Interfollicular Cortex; Paracortical Sinus
